Organism: Homo sapiens
Source: Human Phenotype Ontology gene annotations

Genes with this phenotype in their diseases (2):
- BMPR2 (bone morphogenetic protein receptor type 2): pulmonary venoocclusive disease 1 (OMIM:265450, 1/1)
- EIF2AK4 (eukaryotic translation initiation factor 2 alpha kinase 4): pulmonary venoocclusive disease 2 (OMIM:234810, 15/16); Pulmonary capillary hemangiomatosis (ORPHA:199241, frequent)

Phenotype: Centrilobular ground-glass opacification on pulmonary HRCT
A hazy area of increased attenuation in centrilobular areas of the lung with preserved bronchial and vascular markings seen on a computer tomography scan. Centrilobular refers to a location that is central within secondary pulmonary lobules.
Identifier: HP:0025180
Synonyms: Centrilobular groundglass opacification; Centrilobular groundglass opacity
Parent terms: is a Ground-glass opacification
